Organism: Mus musculus
Source: Gene Ontology annotations
Aspect: cellular component
Evidence codes: IBA biological aspect of ancestor; IEA electronic annotation; ISO sequence orthology; ISS sequence or structural similarity

Genes annotated directly (4):
- Rabggta (Rab geranylgeranyl transferase, a subunit): part of, ISS; IBA; ISO; IEA; 1 more
- Rabggtb (Rab geranylgeranyl transferase, b subunit): part of, ISS; IBA; ISO; ISO PMID:10491170
- Chm (CHM Rab escort protein): part of, IEA; ISS; IBA; ISO
- Chml (choroideremia-like): part of, IEA; ISS; IBA; ISO

GO term: Rab-protein geranylgeranyltransferase complex
An protein-containing complex which catalyzes of the transfer of a geranyl-geranyl group from geranylgeranyl pyrophosphate to a Rab protein. In mammals it is composed of an alpha and a beta subunit, and associates with an accessory protein Rep (Rab escort protein).
Identifier: GO:0005968
Synonyms: GGTase-II complex; Rab geranylgeranyltransferase complex; RabGGTase complex
Parent terms: is a transferase complex; part of cytoplasm
